Relations of Homo sapiens WT1 in curated interaction databases, through Pathway Commons

WT1 interacts with APP (IntAct) [PMID 32814053]; AREG (HPRD) [PMID 10490105]; BHLHE40 (IntAct/BioGRID) [PMID 32296183]; CASZ1 (IntAct/BioGRID) [PMID 25640309]; CCDC136 (IntAct/BioGRID) [PMID 27229929]; CCDC33 (IntAct/BioGRID) [PMID 27229929]; CCL1 (IntAct) [PMID 33179750]; CCL11 (IntAct) [PMID 33179750]; CCL22 (IntAct) [PMID 33179750]; CCL24 (IntAct) [PMID 33179750]; CCL26 (IntAct) [PMID 33179750]; CCL4 (IntAct) [PMID 33179750]; CCL4L1 (IntAct) [PMID 33179750]; CCL4L2 (IntAct) [PMID 33179750]; CCL5 (IntAct/BioGRID) [PMID 25640309]; CEP70 (IntAct/BioGRID) [PMID 27229929]; CHAT (IntAct) [PMID 32814053]; CIAO1 (BioGRID/HPRD) [PMID 9556563]; CREBBP (HPRD) [PMID 11278547]; CSF2 (IntAct) [PMID 33179750]; CXCL3 (IntAct) [PMID 33179750]; CXCL5 (IntAct) [PMID 33179750]; CYSRT1 (IntAct/BioGRID) [PMID 32296183]; DIRAS3 (IntAct/BioGRID) [PMID 25640309]; DNAJB1 (IntAct) [PMID 32814053].
WT1 interacts with DNMT1 (BioGRID) [PMID 21378168]; DVL2 (IntAct/BioGRID) [PMID 27107012, 27229929]; DVL3 (IntAct/BioGRID) [PMID 10688190, 19447967, 21900206, 27229929]; EGR1 (BioGRID) [PMID 19067769]; ETV7 (IntAct/BioGRID) [PMID 27229929]; EWSR1 (HPRD) [PMID 10838070]; EZH2 (BioGRID) [PMID 21378168]; FAM9B (IntAct/BioGRID) [PMID 27229929]; FGFR3 (IntAct) [PMID 32814053]; FHL2 (HPRD) [PMID 12151099]; FMR1NB (IntAct/BioGRID) [PMID 27229929]; GLIS2 (BioGRID) [PMID 28205554]; GOLGA2 (IntAct/BioGRID) [PMID 27229929]; GRIK2 (IntAct) [PMID 27229929]; HMBOX1 (IntAct/BioGRID) [PMID 27229929, 32296183]; HRAS (IntAct) [PMID 32814053]; HSPA4 (BioGRID) [PMID 9553041]; IDI1 (IntAct/BioGRID) [PMID 27229929]; IFNL1 (IntAct) [PMID 33179750]; IL17B (IntAct) [PMID 33179750]; IL1RN (IntAct) [PMID 33179750]; IL23A (IntAct) [PMID 33179750]; IL25 (IntAct) [PMID 33179750]; IL31 (IntAct) [PMID 33179750]; IPO8 (IntAct/BioGRID) [PMID 32296183].
WT1 interacts with KLK7 (IntAct/BioGRID) [PMID 25640309]; KPNA4 (IntAct/BioGRID) [PMID 27229929]; KPNA5 (IntAct/BioGRID) [PMID 27229929]; KRT40 (IntAct/BioGRID) [PMID 25416956, 31515488]; KRTAP10-1 (IntAct/BioGRID) [PMID 27229929]; KRTAP10-3 (IntAct/BioGRID) [PMID 25416956, 27229929, 31515488]; KRTAP10-4 (IntAct/BioGRID) [PMID 27229929]; KRTAP10-5 (IntAct/BioGRID) [PMID 27229929]; KRTAP10-6 (IntAct/BioGRID) [PMID 32296183]; KRTAP10-7 (IntAct/BioGRID) [PMID 27229929, 32296183]; KRTAP10-8 (IntAct/BioGRID) [PMID 25416956, 31515488]; KRTAP10-9 (IntAct/BioGRID) [PMID 27229929]; LDOC1 (IntAct/BioGRID) [PMID 27229929]; MAGEA8 (IntAct/BioGRID) [PMID 27229929]; MDM2 (IntAct/BioGRID) [PMID 21988832]; MEN1 (BioGRID) [PMID 21378168]; MYC (BioGRID) [PMID 28205554]; NANOG (BioGRID) [PMID 26687479]; NAT2 (IntAct/BioGRID) [PMID 25640309]; NPM3 (IntAct/BioGRID) [PMID 21900206]; NR2C2 (BioGRID) [PMID 30463901]; OGT (BioGRID) [PMID 32994395]; OSBPL3 (IntAct/BioGRID) [PMID 32296183]; PAWR (BioGRID/HPRD) [PMID 8943350]; PAX2 (HPRD) [PMID 14603255].
WT1 interacts with PECAM1 (IntAct) [PMID 32814053]; PICK1 (IntAct/BioGRID) [PMID 32296183]; PRKACA (HPRD) [PMID 9366517]; RNASEH2B (IntAct/BioGRID) [PMID 27229929]; SERF2 (IntAct/BioGRID) [PMID 27229929]; SOX4 (BioGRID) [PMID 28205554]; SQSTM1 (IntAct) [PMID 32814053]; SRC (HPRD) [PMID 10838070]; STK11 (BioGRID) [PMID 28205554]; SUZ12 (BioGRID) [PMID 21378168]; TAOK1 (IntAct/BioGRID) [PMID 21900206]; TET2 (IntAct) [PMID 25601757]; TGFBR2 (IntAct) [PMID 32814053]; THAP1 (IntAct/BioGRID) [PMID 27229929]; THRSP (IntAct/BioGRID) [PMID 25640309]; TNFSF10 (IntAct) [PMID 33179750]; TP53 (IntAct/BioGRID/HPRD) [PMID 8389468, 9556563, 25601757]; TP63 (HPRD) [PMID 10744705]; TP73 (HPRD) [PMID 10744705]; TRIM55 (IntAct/BioGRID) [PMID 31391242]; TRIM63 (BioGRID) [PMID 31391242]; U2AF2 (BioGRID/HPRD) [PMID 9784496]; UBE2I (BioGRID/HPRD) [PMID 8798754]; WTAP (IntAct/BioGRID/HPRD) [PMID 11001926, 26071132, 32296183]; WTIP (HPRD) [PMID 14736876].
WT1 interacts with YAP1 (IntAct/BioGRID) [PMID 35044719]; ZNF205 (IntAct/BioGRID) [PMID 21900206]; ZRANB1 (IntAct/BioGRID) [PMID 32296183].